Organism: Homo sapiens
Source: TransmiR v3, ChIP-seq

Level 1: binding at a predicted promoter (1):
- hsa-mir-12136

Level 2: binding at a promoter supported by high-throughput data (1):
hsa-mir-612

Transcription factor: ESRRB (estrogen related receptor beta)
